Transcription factor: HOXA6 (homeobox A6)
Species: Homo sapiens
Database: ChEA3 tissue library, innate immunity
Content: genes co-expressed with the factor in samples of this tissue

Co-expressed genes (300):
RP11-708L7.7 HNRNPA1P55 RPS13P2 RPL23AP17 AC213203.1 NPM1P21 RP11-548K12.6 GOLGA8R HOXA10 RFTN1P1 RP11-20L24.1 ERLIN1 BOD1L2 HOXA13 GOLGA8N AC055876.1 RP11-578F21.10 IGLV1-44 HOXA9 HOXC4 AC069063.2 HOXA11 LL0XNC01-221F2.2 RP11-12A20.6 RP11-624D20.1
RP11-239C9.1 GLO1 RP11-555K2.2 CBLL2 OSTCP8 RP11-708L7.9 RP11-392O18.2 COX6CP17 HOXC5 RP11-349G13.3 RP11-248J23.7 OR7E102P MRPS18BP2 NDUFA5P11 RP11-180P8.5 RP11-479O9.3 RP11-116B19.2 RP11-641C17.3 GOLGA8M RP11-639F1.3 ELMO2P1 GTSF1L RP11-536P16.5 SNRPGP5 RPL34P22
RP11-763B22.11 RP11-1006G14.3 RP11-137N23.1 MAGEA8 RP11-417N10.3 AC008427.2 RP1-300I2.2 AC006539.2 MRAP HCG4 BDP1P RBPJP6 GFI1 H3C3 RP11-298C3.2 TMEM225 H3C2 AC009237.8 HOXC10 RP11-401E9.3 ADGRA2 MRPL49P1 IQCH CTD-2562G15.2 CLEC2A
ELOA3DP AC092610.12 HMGN2P31 RP11-54F2.1 TUFMP1 KLKP1 TDRD15 BMI1 RP11-382B18.5 PDCD6IPP2 RP11-1275J23.3 H2BC13 UROC1 MYB CLEC2B OR1R1 CTSG RP11-83M16.3 RPS3AP33 LINGO4 ZNF123P LYST RP11-578F21.13 RP11-55J15.2 KRT8P15
EIF4EP1 EEFSEC BPIFC ZNF80 ZNF573 ZNF257 CAB39L PDK1 TUBA3D RP11-152C15.1 AC069513.1 MCIDAS RP11-758G22.2 RP11-16L9.1 RP5-1099D15.1 ZNF534 ARHGEF19 GLS2 SEPTIN2P1 RP11-345I18.6 IRX3 RP11-48B14.1 KIR2DS3 IGKV2OR2-8 AL022345.10
H2BC17 GOLGA8J HOMER2P2 PPIAP16 AC007390.4 CFAP57 RP11-447H19.4 RPS15AP3 H2AC13 RP11-209A2.1 GRK6P1 RP11-630I5.1 FDFT1 PDYN AC125634.1 RP11-480G7.2 GZMH TRAJ20 TRAJ60 IGKV2OR2-2 RPL23AP92 CH17-212P11.4 MTND2P2 GPR151 MTND4P9
HMX2 MTND1P32 RP11-111F5.6 ATP6V0E1P3 MTND4LP22 RP5-967N21.7 OR2H4P RP1-197J16.1 TRAJ3 ACTRT1 RP11-511B7.1 TVP23BP1 IGHV3-57 RP11-428G5.4 TRAJ4 RP11-81H14.4 SFRP5 SPDYE14 MTND3P10 PGBD4P1 IGFL3 AK3P3 RP11-73E17.3 AC064850.4 ERVFRD-3
RAB44 OMP L3HYPDH COX6CP14 SLC6A19 CYP4Z2P RP11-90O23.1 AF186192.5 NF1P11 ZNF69 MARK2P9 MSX2P1 KRTDAP AMELX MTND4LP14 MTND5P26 RP11-812E19.9 RP11-815I9.5 MTCO3P43 CTD-2323K18.2 RPS4XP10 ELOCP30 HMGN1P36 OR1J1 RP11-801G16.2
IGHV3OR16-8 NF1P6 RP11-874G11.1 RPS20P4 RPL7P61 SNRPEP5 CYP11B1 OR2AG2 SERPINA5 PPARGC1A C1DP2 HOXA3 RPL9P2 TIMM17BP1 MTND4P26 IL17F RP11-304C12.4 PHACTR2P1 AC073410.1 KRT18P63 BMS1P21 RP11-398J16.1 ZNF730 RPS7P4 TNPO3
ATP5PDP4 MECR AC098614.1 OSTCP1 RP11-535E8.2 RP11-809N8.5 TLCD4-RWDD3 AC009494.3 DMRTC1 MTND2P32 AC159540.14 MRPS16P1 RP11-123C21.1 MTND1P9 ODCP IGKV2-24 ADGRF3 RP11-435F17.3 AC008850.3 CCDC197 RP11-101E5.7 IGBP1P4 BTBD6P1 RP3-348I23.3 RP4-566D2.1
MROH5 RP11-665C16.1 RPL17P26 BTBD18 BX004987.1 H2AC11 TRAJ32 AP1B1P1 CCT7P2 RP11-216P16.6 ACP1 IGHV3-71 GALK2 RP11-219G10.1 RP11-359H3.1 CTD-2503O16.1 TMC3 IL12RB2 TRAJ33 AHCYP3 SLC5A8 COX8C IGHV1OR15-2 IGHV3-7 EIF4BP3
ZNF878 KRT18P60 RP11-342F17.2 RP11-579O24.1 TRGV1 DMRTC1B MCM5 H3C10 NDUFB4P6 CDRT15P14 TRAJ22 MAK GS1-309P15.3 AC104389.1 IGHV3-64 ANKRD27 APOOP4 TRAJ42 RNF207 PRF1 U91328.2 GLYAT AC016753.1 RNF220 RP11-681N23.1
